Transcription factor: ST18 (ST18 C2H2C-type zinc finger transcription factor)
Species: Homo sapiens
Database: ChEA3 tissue library, all tissues
Content: genes co-expressed with the factor in samples of this tissue

Co-expressed genes (300):
RGMB, OTP, PEX5L, EBF2, CADPS, TAGLN3, ELAVL4, TTLL7, RND3, MAP2, MAGI2, SLCO1A2, RIMS2, NHLH2, SCG5, NFASC, CPE, SCG3, MOBP, NEUROD1, TTR, EBF1, MYT1L, ANKS1B, ERMN,
UNC80, SLC30A8, AMER2, HMGCLL1, OPALIN, ENPP2, NCAM1, FMN2, LRRTM4, PAK3, GCG, CNTNAP4, BEX1, GAD2, UNC79, INSM1, NRCAM, SLC7A14, CNTN2, NBEA, KCNJ6, KLHDC8A, PTPRN2, HECW1, GSTA4,
RUFY3, PLEKHH1, TMEM144, AC007326.9, PCSK2, FAXC, TRIM2, GRIA3, CEP15, CHRNB4, PARM1, NYAP2, TTC3, ARFGEF3, CACNA1A, RIMBP2, PLP1, SYT14, GDAP1, CTTNBP2, RUNX1T1, NKAIN4, ANK2, ZNF483, ATCAY,
DNAJC12, NMNAT2, SCGN, SCN3A, PPM1L, CBFA2T2, TM4SF4, ASXL3, PCDHA10, TBC1D24, SEPTIN4, ASPA, SOX5, GRIK2, TUBA1A, AKT3, MAP1B, SYT11, SCHIP1, CLASP2, CHN2, DPYSL2, AKAIN1, MCF2L2, GNG4,
RAB3B, DLG2, PCLO, CNDP1, CADM1, RPAIN, CNTN1, SRGAP3, SRRM4, PEMT, FRRS1L, ERO1B, SCAPER, SGSM1, IRGQ, CHD7, DCC, SLC24A2, KALRN, CHGB, OPRD1, PTPRN, KIF6, SLC4A8, ZNF382,
ABCC8, ADCYAP1, DBX1, WDR17, TCF12, ARMCX4, NUDT3, TMOD2, AKAP6, TCF23, NFIB, DISP2, EDIL3, KIF3A, DNAJC18, MTURN, XKR4, ZNF568, KCNH6, PTPRD, FOXA2, KCNH8, THAP5, RP11-58E21.1, DRAXIN,
ARHGAP21, DACH1, LINC02210, KCNB2, ATP8A1, SLC29A4, INA, RP11-1023L17.1, TULP4, RIN2, MARK1, CYSTM1, ABCA5, ST8SIA5, RNFT2, ST8SIA3, PDS5B, ZNF891, NHLH1, CTC-281F24.3, APBA1, JAKMIP2, NAV1, AP006285.1, AP006285.2,
ADARB2, SYT17, FAM153CP, SEC11C, DYNC1I2, KLHL35, UGGT2, KCNH7, DSCAML1, THSD7A, SCGB2A1, SAR1B, SCN2A, DPP6, BEX2, CDKL5, UQCRHL, CNTN4, SSR4, LCOR, SYT1, UCN3, PCDHA14, COL28A1, NTRK3,
SYNGR4, AP3B2, ACTL6B, CXXC4, CELF3, RAB3C, GRIK3, RP11-33B1.1, GRIA2, PCDHGB6, LSAMP, RP11-307A17.2, AKAP9, NKX2-2, NOL4, ZBTB20, CEP126, AGO3, RP11-385J1.3, C12orf76, DYNLT3, SLC4A10, C18orf32, RP11-517P14.7, DNAJC6,
APLP1, QPCT, SVOP, SNAP91, ZNF280D, RFX6, KCNMB2, STMN1, ANKRD36, SECISBP2L, RASGRF1, MTMR7, KHDRBS3, GPM6A, GNG3, KLF2P2, GSTO2, KSR2, ZC2HC1A, TUBB3, CDKN1C, MAPK10, SVIP, RAPGEF5, GIPR,
BCL11A, MAST1, ZBTB8B, PHACTR3, MTND4P30, CPEB4, SHTN1, IZUMO2, TSPYL1, ZKSCAN1, ROBO1, MAP6, PTEN, PGBD5, SLC16A12, PAIP2B, CFAP97D1, GPR37, SOX4, ZNF793, BAZ2B, SCOC, VN1R76P, FRYL, ZKSCAN3,
RP11-460G11.2, SCG2, SCD5, RPS6KL1, CACNA1D, ZNF674, GPR137C, SLC9A3P3, PNMA2, SPATA6L, KCNV1, PCDHB11, DRC8, KCTD19, SPOCK3, MBP, TMED4, CACNB4, ZNF25, FXYD2, PIGP, RIC3, ARL10, SH3GL2, FXYD6-FXYD2
